Organism: Homo sapiens
Source: miEAA, miRPathDB KEGG mature

microRNAs (51):
- hsa-miR-652-3p
- hsa-miR-155-3p
- hsa-miR-519a-5p
- hsa-miR-29a-3p
- hsa-miR-193b-3p
- hsa-miR-548aa
- hsa-miR-222-3p
- hsa-miR-548t-3p
- hsa-miR-520c-5p
- hsa-miR-326
- hsa-miR-518f-5p
- hsa-miR-6821-5p
- hsa-miR-548u
- hsa-miR-4745-3p
- hsa-miR-2467-5p
- hsa-miR-7706
- hsa-miR-1-3p
- hsa-miR-1538
- hsa-miR-200b-3p
- hsa-miR-26a-1-3p
- hsa-miR-185-5p
- hsa-miR-585-3p
- hsa-miR-487b-3p
- hsa-miR-23a-3p
- hsa-miR-143-3p
- hsa-miR-1908-3p
- hsa-miR-155-5p
- hsa-miR-518e-5p
- hsa-miR-523-5p
- hsa-miR-519b-5p
- hsa-miR-184
- hsa-miR-7-5p
- hsa-miR-1295a
- hsa-miR-6864-5p
- hsa-miR-216b-5p
- hsa-miR-520g-5p
- hsa-miR-522-5p
- hsa-miR-486-5p
- hsa-miR-518d-5p
- hsa-miR-548ap-3p
- hsa-miR-718
- hsa-miR-203a-3p
- hsa-miR-200c-3p
- hsa-miR-1268b
- hsa-miR-133b
- hsa-miR-1268a
- hsa-miR-519c-5p
- hsa-miR-93-3p
- hsa-miR-34a-5p
- hsa-miR-126-3p
- hsa-miR-206

microRNA set: Tight junction
